Organism: Homo sapiens
Source: miEAA, NPInter precursor

microRNAs (4):
hsa-mir-194-2 hsa-mir-6807 hsa-mir-6838 hsa-mir-98

microRNA set: TM2D1
